Relations of Homo sapiens HPDL in curated interaction databases, through Pathway Commons

HPDL interacts with EPHX1 (BioGRID) [PMID 22939629]; HTRA2 (BioGRID) [PMID 22939629]; LSM12 (BioGRID) [PMID 22939629]; M6PR (BioGRID) [PMID 22939629]; MECP2 (BioGRID) [PMID 22939629]; MOSPD2 (IntAct) [PMID 29858488]; NUSAP1 (BioGRID) [PMID 22939629]; RIF1 (BioGRID) [PMID 22939629]; STMN1 (BioGRID) [PMID 22939629]; SUCLA2 (BioGRID) [PMID 22939629]; TACO1 (BioGRID) [PMID 22939629]; TCOF1 (BioGRID) [PMID 22939629]; TMEM177 (BioGRID) [PMID 22939629]; TOR1AIP1 (BioGRID) [PMID 22939629]; TRIM25 (BioGRID) [PMID 29117863]; TST (BioGRID) [PMID 22939629]; UBC (BioGRID) [PMID 28190767].